PC(22:6(4Z,7Z,10Z,13Z,16Z,19Z)/20:5(5Z,8Z,11Z,14Z,17Z))
Homo sapiens, Harmonizome dataset HMDB Metabolites of Enzymes

Link: http://www.hmdb.ca/metabolites/HMDB08741
Set type: metabolite
Association: protein-metabolite associations by manual literature curation
Measurement: association by literature curation

Genes (77):
- PLB1 (phospholipase B1)
- MOGAT2 (monoacylglycerol O-acyltransferase 2)
- PLD1 (phospholipase D1)
- PNPLA6 (patatin like domain 6, lysophospholipase)
- PLA2G15 (phospholipase A2 group XV)
- ATP11B (ATPase phospholipid transporting 11B (putative))
- CHPT1 (choline phosphotransferase 1)
- SCGB1A1 (secretoglobin family 1A member 1)
- LPCAT1 (lysophosphatidylcholine acyltransferase 1)
- PLD6 (phospholipase D family member 6)
- PLA2G4C (phospholipase A2 group IVC)
- APOA5 (apolipoprotein A5)
- PLSCR4 (phospholipid scramblase 4)
- CLC (Charcot-Leyden crystal galectin)
- PLD2 (phospholipase D2)
- PCYT1A (phosphate cytidylyltransferase 1A, choline)
- PLA2G10 (phospholipase A2 group X)
- BDH1 (3-hydroxybutyrate dehydrogenase 1)
- PLD3 (phospholipase D family member 3)
- PEBP4 (phosphatidylethanolamine binding protein 4)
- PEBP1 (phosphatidylethanolamine binding protein 1)
- PEMT (phosphatidylethanolamine N-methyltransferase)
- ATP10D (ATPase phospholipid transporting 10D (putative))
- ATP8B4 (ATPase phospholipid transporting 8B4 (putative))
- ATP8B3 (ATPase phospholipid transporting 8B3)
- PLSCR1 (phospholipid scramblase 1)
- PLA2G2E (phospholipase A2 group IIE)
- SGMS2 (sphingomyelin synthase 2)
- ATP10B (ATPase phospholipid transporting 10B (putative))
- PLA2G5 (phospholipase A2 group V)
- ATP11A (ATPase phospholipid transporting 11A)
- ATP8A2 (ATPase phospholipid transporting 8A2)
- PLCD3 (phospholipase C delta 3)
- ATP8B2 (ATPase phospholipid transporting 8B2)
- LCAT (lecithin-cholesterol acyltransferase)
- CHKA (choline kinase alpha)
- PITPNA (phosphatidylinositol transfer protein alpha)
- SGMS1 (sphingomyelin synthase 1)
- PCYT1B (phosphate cytidylyltransferase 1B, choline)
- PLA2G2A (phospholipase A2 group IIA)
- PLA2G6 (phospholipase A2 group VI)
- PLA2G12A (phospholipase A2 group XIIA)
- PLA2G12B (phospholipase A2 group XIIB)
- LYPLA1 (lysophospholipase 1)
- LPCAT3 (lysophosphatidylcholine acyltransferase 3)
- ATP10A (ATPase phospholipid transporting 10A (putative))
- PLA2G2D (phospholipase A2 group IID)
- PLA2G2F (phospholipase A2 group IIF)
- PLTP (phospholipid transfer protein)
- LYPLA2 (lysophospholipase 2)
- PLA2G4A (phospholipase A2 group IVA)
- ATP8A1 (ATPase phospholipid transporting 8A1)
- PLSCR2 (phospholipid scramblase 2)
- PITPNM1 (phosphatidylinositol transfer protein membrane associated 1)
- PLSCR3 (phospholipid scramblase 3)
- ATP9A (ATPase phospholipid transporting 9A)
- PLA2G4D (phospholipase A2 group IVD)
- PITPNM3 (PITPNM family member 3)
- PLA2G4F (phospholipase A2 group IVF)
- ARFGAP1 (ARF GTPase activating protein 1)
- PCTP (phosphatidylcholine transfer protein)
- ATP8B1 (ATPase phospholipid transporting 8B1)
- PTDSS1 (phosphatidylserine synthase 1)
- PLSCR5 (phospholipid scramblase family member 5)
- CEPT1 (choline/ethanolamine phosphotransferase 1)
- PITPNM2 (phosphatidylinositol transfer protein membrane associated 2)
- LRAT (lecithin retinol acyltransferase)
- PLA2G4B (phospholipase A2 group IVB)
- PITPNB (phosphatidylinositol transfer protein beta)
- PLA2G4E (phospholipase A2 group IVE)
- PLA2G1B (phospholipase A2 group IB)
- LPCAT2 (lysophosphatidylcholine acyltransferase 2)
- ABCB4 (ATP binding cassette subfamily B member 4)
- PLA2G2C (phospholipase A2 group IIC)
- PLD4 (phospholipase D family member 4)
- ATP11C (ATPase phospholipid transporting 11C (ATP11C blood group))
- PLA2G3 (phospholipase A2 group III)
